5,7-dimethoxyflavone
Homo sapiens, Harmonizome dataset CTD Gene-Chemical Interactions

Link: http://ctdbase.org/detail.go?type=chem&acc=C060298
Set type: chemical
Association: gene-chemical associations by manual literature curation
Measurement: association by literature curation

Genes (14):
- BAX (BCL2 associated X, apoptosis regulator)
- BCL2L1 (BCL2 like 1)
- CASP3 (caspase 3)
- CCND1 (cyclin D1)
- CSNK2B (casein kinase 2 beta)
- CTNNB1 (catenin beta 1)
- CYP1A1 (cytochrome P450 family 1 subfamily A member 1)
- CYP1B1 (cytochrome P450 family 1 subfamily B member 1)
- GSK3B (glycogen synthase kinase 3 beta)
- NOS2 (nitric oxide synthase 2)
- PTGS2 (prostaglandin-endoperoxide synthase 2)
- RELA (RELA proto-oncogene, NF-kB subunit)
- TP53 (tumor protein p53)
- WNT3A (Wnt family member 3A)
